microRNA set: RIPOR3
Species: Homo sapiens
Database: miEAA, miRTarBase mature

microRNAs (2):
hsa-miR-124-3p, hsa-miR-335-5p
